# ceh-48 (One cut domain family member)

Organism: Caenorhabditis elegans
Source: TFLink, small- and large-scale evidence

Targets (135):
adr-1 aha-1 ajm-1 akir-1 apb-1 aps-2 arf-6 atad-3 atg-9 atg9 attf-3 atx-2 bath-40 bir-1 bre-1 cap-1 cap-2 cccp-1 cdc-48.1 ceh-38 cel-1 chat-1 chd-7 chst-1 coq-3
cpi-2 cyc-2.1 dad-1 daf-3 dcap-2 dhs-8 dot-1.1 dpff-1 drr-2 ears-2 eat-16 efr-3 egl-3 ehs-1 eif-3.C eor-1 eor-2 erd-2.2 ets-6 fic-1 fkh-8 gmps-1 gpc-2 gpi-1 gst-27
gtf-2H3 hach-1 ham-3 hrpf-1 idhb-1 idhg-1 ife-4 itsn-1 kbp-4 klc-1 klp-11 let-70 lev-9 lgg-1 malt-1 mask-1 mdf-2 mdt-19 mek-5 mel-26 mlcd-1 mog-3 mom-1 mrpl-15 mrpl-40
mrpl-45 mrps-28 ncs-2 nmad-1 npp-14 nrde-2 nsf-1 num-1 ostf-4 paa-1 par-2 par-5 pbrm-1 pcrg-1 perm-3 ppm-2 pqn-70 rab-18 rbm-25 rde-10 rheb-1 rnp-6 rpl-15 rpl-18A rpl-23
rpl-3 rpl-41.2 rsp-8 rsr-1 sbt-1 scc-2 sec-15 set-16 slc-17.1 spcs-3 spe-48 spk-1 sre-23 sri-5 swp-1 swsn-6 tag-266 tag-267 tasp-1 tre-1 tub-2 twk-5 uaf-2 ubc-9 unc-115
unc-16 unc-18 unc-32 unc-50 unc-69 vha-15 vps-45 wrt-3 ztf-3 zwl-1
